Organism: Homo sapiens
Source: Gene Ontology annotations
Aspect: biological process
Evidence codes: IBA biological aspect of ancestor; IEA electronic annotation; IMP mutant phenotype; ISS sequence or structural similarity; TAS traceable author statement

Genes annotated directly (6):
- SH3BP1 (SH3 domain binding protein 1): involved in, IMP PMID:24841563
- PRCP (prolylcarboxypeptidase): involved in, IBA
- ACVRL1 (activin A receptor like type 1): involved in, TAS PMID:20406889
- NF1 (neurofibromin 1): involved in, IMP PMID:17404841
- EFNA1 (ephrin A1): involved in, IEA
- EPHA2 (EPH receptor A2): involved in, ISS; IEA

Further genes annotated to more specific terms (150):
- AKT3 (AKT serine/threonine kinase 3)
- ETS1 (ETS proto-oncogene 1, transcription factor)
- RGCC (regulator of cell cycle)
- FGFBP1 (fibroblast growth factor binding protein 1)
- RHOA (ras homolog family member A)
- AKT1 (AKT serine/threonine kinase 1)
- MIR133B (microRNA 133b)
- CIB1 (calcium and integrin binding 1)
- MAP2K5 (mitogen-activated protein kinase kinase 5)
- NUS1 (NUS1 dehydrodolichyl diphosphate synthase subunit)
- MIR199A1 (microRNA 199a-1)
- MIRLET7F1 (microRNA let-7f-1)
- HIF1A (hypoxia inducible factor 1 subunit alpha)
- VEGFA (vascular endothelial growth factor A)
- MIR495 (microRNA 495)
- RHOJ (ras homolog family member J)
- VASH1 (vasohibin 1)
- MIR221 (microRNA 221)
- MIR320A (microRNA 320a)
- MMRN2 (multimerin 2)
- ITGB1BP1 (integrin subunit beta 1 binding protein 1)
- MIR126 (microRNA 126)
- MIR210 (microRNA 210)
- ANXA1 (annexin A1)
- ATP5F1B (ATP synthase F1 subunit beta)
- GATA2 (GATA binding protein 2)
- PTGS2 (prostaglandin-endoperoxide synthase 2)
- HMGB1 (high mobility group box 1)
- HDAC9 (histone deacetylase 9)
- NRP1 (neuropilin 1)
- MIR132 (microRNA 132)
- PLCG1 (phospholipase C gamma 1)
- MIR150 (microRNA 150)
- FGFR1 (fibroblast growth factor receptor 1)
- MIR193A (microRNA 193a)
- MIR129-1 (microRNA 129-1)
- SPRED1 (sprouty related EVH1 domain containing 1)
- MIR10A (microRNA 10a)
- MIR31 (microRNA 31)
- MIR200A (microRNA 200a)
- SIRT1 (sirtuin 1)
- MIR424 (microRNA 424)
- MIR503 (microRNA 503)
- MIR29C (microRNA 29c)
- APOE (apolipoprotein E)
- MIR640 (microRNA 640)
- PDPK1 (3-phosphoinositide dependent protein kinase 1)
- ATP5F1A (ATP synthase F1 subunit alpha)
- MIR10B (microRNA 10b)
- TBXA2R (thromboxane A2 receptor)
- GADD45A (growth arrest and DNA damage inducible alpha)
- PIK3C2A (phosphatidylinositol-4-phosphate 3-kinase catalytic subunit type 2 alpha)
- MIR19B1 (microRNA 19b-1)
- MIR15B (microRNA 15b)
- GAB1 (GRB2 associated binding protein 1)
- ANGPT4 (angiopoietin 4)
- MIR22 (microRNA 22)
- MIR342 (microRNA 342)
- MIR205 (microRNA 205)
- MIR26A1 (microRNA 26a-1)
- MIR152 (microRNA 152)
- TNF (tumor necrosis factor)
- MIR505 (microRNA 505)
- MIR27A (microRNA 27a)
- MIR15A (microRNA 15a)
- STAT5A (signal transducer and activator of transcription 5A)
- CSNK2B (casein kinase 2 beta)
- GREM1 (gremlin 1, DAN family BMP antagonist)
- MIR200B (microRNA 200b)
- MIR200C (microRNA 200c)
- ANGPT2 (angiopoietin 2)
- HSPB1 (heat shock protein family B (small) member 1)
- FGF18 (fibroblast growth factor 18)
- MIR361 (microRNA 361)
- MIRLET7B (microRNA let-7b)
- PLG (plasminogen)
- PDCD10 (programmed cell death 10)
- MIR483 (microRNA 483)
- MIR146A (microRNA 146a)
- MIR16-1 (microRNA 16-1)
- NOTCH1 (notch receptor 1)
- MIR206 (microRNA 206)
- STARD13 (StAR related lipid transfer domain containing 13)
- VEGFC (vascular endothelial growth factor C)
- NFE2L2 (NFE2 like bZIP transcription factor 2)
- PDGFB (platelet derived growth factor subunit B)
- MIR24-1 (microRNA 24-1)
- MIR196A1 (microRNA 196a-1)
- PRKCA (protein kinase C alpha)
- HDAC7 (histone deacetylase 7)
- MIR143 (microRNA 143)
- MIR137 (microRNA 137)
- MIR499A (microRNA 499a)
- THBS1 (thrombospondin 1)
- MAP2K3 (mitogen-activated protein kinase kinase 3)
- AGTR2 (angiotensin II receptor type 2)
- JUP (junction plakoglobin)
- FOXC2 (forkhead box C2)
- MIR101-1 (microRNA 101-1)
- GDF2 (growth differentiation factor 2)
- FGF2 (fibroblast growth factor 2)
- MIR492 (microRNA 492)
- ATP2B4 (ATPase plasma membrane Ca2+ transporting 4)
- CD40 (CD40 molecule)
- MIR329-1 (microRNA 329-1)
- SP1 (Sp1 transcription factor)
- JCAD (junctional cadherin 5 associated)
- CARD10 (caspase recruitment domain family member 10)
- ADAM17 (ADAM metallopeptidase domain 17)
- MIR27B (microRNA 27b)
- MIR494 (microRNA 494)
- ANGPT1 (angiopoietin 1)
- MIR410 (microRNA 410)
- MIR212 (microRNA 212)
- MIRLET7A1 (microRNA let-7a-1)
- MIR885 (microRNA 885)
- MIR2355 (microRNA 2355)
- DLL4 (delta like canonical Notch ligand 4)
- MIR20A (microRNA 20a)
- KDR (kinase insert domain receptor)
- MECP2 (methyl-CpG binding protein 2)
- PRKD1 (protein kinase D1)
- HRG (histidine rich glycoprotein)
- AMOT (angiomotin)
- TGFBR3 (transforming growth factor beta receptor 3)
- MIR30A (microRNA 30a)
- MIR296 (microRNA 296)
- ABL1 (ABL proto-oncogene 1, non-receptor tyrosine kinase)
- MEF2C (myocyte enhancer factor 2C)
- HDAC5 (histone deacetylase 5)
- PRKD2 (protein kinase D2)
- MIR135B (microRNA 135b)
- MIR939 (microRNA 939)
- MIR23A (microRNA 23a)
- HMOX1 (heme oxygenase 1)
- MIR204 (microRNA 204)
- MIR487B (microRNA 487b)
- SRPX2 (sushi repeat containing protein X-linked 2)
- TGFB1 (transforming growth factor beta 1)
- MEOX2 (mesenchyme homeobox 2)
- AKT2 (AKT serine/threonine kinase 2)
- KLF4 (KLF transcription factor 4)
- NOS3 (nitric oxide synthase 3)
- PLK2 (polo like kinase 2)
- TMSB4X (thymosin beta 4 X-linked)
- MIR497 (microRNA 497)
- MIR149 (microRNA 149)
- P2RX4 (purinergic receptor P2X 4)
- MIR92A1 (microRNA 92a-1)
- PPARG (peroxisome proliferator activated receptor gamma)

GO term: regulation of blood vessel endothelial cell migration
Any process that modulates the frequency, rate or extent of the migration of the endothelial cells of blood vessels.
Identifier: GO:0043535
Parent terms: is a regulation of endothelial cell migration
Regulates: regulates blood vessel endothelial cell migration
Child terms with annotated genes: positive regulation of blood vessel endothelial cell migration (80); negative regulation of blood vessel endothelial cell migration (81); regulation of cell migration involved in sprouting angiogenesis (80)
